microRNA set: Malignant neoplasms
Species: Homo sapiens
Database: miEAA, MNDR precursor

microRNAs (1):
hsa-mir-34a
